GO term: histone H3K36 demethylase activity
Species: Schizosaccharomyces pombe
Database: Gene Ontology annotations
Description: Catalysis of the removal of a methyl group from a modified lysine residue at position 36 of the histone H3 protein. This is a dioxygenase reaction that is dependent on Fe(II) and 2-oxoglutarate.
Identifier: GO:0051864
Synonyms: [histone-H3]-lysine-36 demethylase activity; histone demethylase activity (H3-K36 specific); histone H3-K36 demethylase activity; histone H3-lysine-36 demethylase activity; histone H3-methyl-lysine-36 demethylase activity; histone-lysine (H3-K36) demethylase activity
Parent terms: is a 2-oxoglutarate-dependent dioxygenase activity; is a histone H3 demethylase activity
Aspect: molecular function
Evidence codes: IBA biological aspect of ancestor; ISO sequence orthology

Genes annotated directly (3):
- epe1 (Jmjc domain-containing protein Epe1): enables, ISO
- jmj3 (Lid2 complex histone demethylase H3-K36 subunit Jmj3): enables, IBA
- jmj2 (histone demethylase Jmj2): enables, ISO
